follicle cell of egg chamber development
Drosophila melanogaster, Gene Ontology annotations

The process that occurs during oogenesis involving the ovarian follicle cells, somatic cells which surround the germ cells of an ovary. An example of this is found in Drosophila melanogaster.

Identifier: GO:0030707
Parent terms: is a epithelial cell development; is a developmental process involved in reproduction; part of oogenesis
Child terms with annotated genes: follicle cell of egg chamber migration (114); follicle cell of egg chamber-cell adhesion (6); chorion-containing eggshell formation (56); dorsal/ventral axis specification, ovarian follicular epithelium (15); germarium-derived female germ-line cyst encapsulation (9); border follicle cell delamination (5); follicle cell of egg chamber stalk formation (11); anterior/posterior axis specification, follicular epithelium (3)
Aspect: biological process
Evidence codes: IEA electronic annotation; IGI genetic interaction; IMP mutant phenotype

Genes annotated directly (79):
- Spt6 (Spt6): involved in, IMP PMID:26205122
- fs(1)K10 (female sterile (1) K10): involved in, IMP PMID:26205122
- scrib (scribble): involved in, IMP PMID:19948068
- ab (abrupt): involved in, IEA
- gbb (glass bottom boat): involved in, IMP PMID:16256740
- Taf9 (TBP-associated factor 9): involved in, IMP PMID:26205122
- Tao (Tao): involved in, IMP PMID:23266957
- Pten (Phosphatase and tensin homolog): involved in, IMP PMID:26205122
- Rab11 (Rab11): involved in, IMP PMID:26205122
- hep (hemipterous): involved in, IMP PMID:16542414
- kra (krasavietz): involved in, IMP PMID:26205122
- phtm (phantom): involved in, IEA
- br (broad): involved in, IMP PMID:26205122; IEA
- SERCA (Sarco/endoplasmic reticulum Ca(2+)-ATPase): involved in, IMP PMID:26205122
- eya (eyes absent): involved in, IMP PMID:15944190; IMP PMID:29093440
- dpp (decapentaplegic): involved in, IMP PMID:8625842
- Cyp18a1 (Cytochrome P450 18a1): involved in, IEA
- par-1 (par-1): involved in, IMP PMID:15694310
- InR (Insulin-like receptor): involved in, IMP PMID:26205122
- brn (brainiac): involved in, IMP PMID:9012507
- stl (stall): involved in, IMP PMID:19752215
- CCT1 (Chaperonin containing TCP1 subunit 1): involved in, IMP PMID:26205122
- ptc (patched): involved in, IMP PMID:29093440
- Not1 (Not1): involved in, IMP PMID:26205122
- nej (nejire): involved in, IMP PMID:26205122
- pigs (pickled eggs): involved in, IMP PMID:20150280
- neb (nebbish): involved in, IMP PMID:9230081
- ttk (tramtrack): involved in, IMP PMID:16542414
- cos (costa): involved in, IMP PMID:29093440
- jub (Ajuba LIM protein): involved in, IMP PMID:26205122
- Prosalpha7 (Proteasome alpha7 subunit): involved in, IMP PMID:26205122
- lncRNA:flam (flamenco): involved in, IMP PMID:17277359
- sktl (skittles): involved in, IMP PMID:24768049
- Hsc70-4 (Heat shock protein 70 cognate 4): involved in, IMP PMID:26205122
- bsk (basket): involved in, IMP PMID:16542414
- Mad (Mothers against dpp): involved in, IMP PMID:16256740
- Apc (APC-like): involved in, IGI with Apc2 PMID:29093440
- nclb (no child left behind): involved in, IMP PMID:21752937
- dsh (dishevelled): involved in, IMP PMID:16256740; IMP PMID:16542414; IGI with smo PMID:29093440
- mop (myopic): involved in, IMP PMID:26205122
- hop (hopscotch): involved in, IMP PMID:12586061
- Med (Medea): involved in, IMP PMID:16256740
- dlg1 (discs large 1): involved in, IMP PMID:19948068
- Axn (Axin): involved in, IMP PMID:29093440
- Mettl3 (Methyltransferase like 3): involved in, IMP PMID:21873203
- me31B (maternal expression at 31B): involved in, IMP PMID:26205122
- Pxt (Peroxinectin-like): involved in, IMP PMID:18216169
- Hsp60C (Heat shock protein 60C): involved in, IMP PMID:18386820
- mam (mastermind): involved in, IMP PMID:26205122
- tkv (thickveins): involved in, IGI with dpp PMID:8625842
- Sec6 (Secretory 6): involved in, IMP PMID:26205122
- slmb (supernumerary limbs): involved in, IMP PMID:15857915
- Uba1 (Ubiquitin activating enzyme 1): involved in, IMP PMID:26205122
- MED15 (Mediator complex subunit 15): involved in, IMP PMID:26205122
- puc (puckered): involved in, IMP PMID:16542414
- shi (shibire): involved in, IMP PMID:26205122
- da (daughterless): involved in, IMP PMID:8149916
- Delta (delta): involved in, IMP PMID:16542414
- sax (saxophone): involved in, IMP PMID:8625842
- drk (downstream of receptor kinase): involved in, IMP PMID:26205122
- N (Notch): involved in, IMP PMID:16223477; IMP PMID:26205122; IMP PMID:29093440
- Rop (Ras opposite): involved in, IMP PMID:26205122
- sgg (shaggy): involved in, IMP PMID:16542414
- Apc2 (Adenomatous polyposis coli 2): involved in, IGI with Apc PMID:29093440
- Rpt4 (Regulatory particle triple-A ATPase 4): involved in, IMP PMID:26205122
- AP-2alpha (Adaptor Protein complex 2, alpha subunit): involved in, IMP PMID:26205122
- wg (wingless): involved in, IMP PMID:12783796
- upd1 (unpaired 1): involved in, IMP PMID:12586061; IMP PMID:15944190
- mats (mob as tumor suppressor): involved in, IMP PMID:26205122
- Smr (Smrter): involved in, IMP PMID:23213409; IMP PMID:26205122
- Pi3K92E (Phosphatidylinositol 3-kinase 92E): involved in, IMP PMID:26205122
- egh (egghead): involved in, IMP PMID:9012507; IMP PMID:9533964
- fng (fringe): involved in, IMP PMID:29093440
- M1BP (Motif 1 Binding Protein): involved in, IMP PMID:26205122
- smo (smoothened): involved in, IMP PMID:16256740; IGI with dsh PMID:29093440
- ex (expanded): involved in, IMP PMID:26205122
- eIF3b (eukaryotic translation initiation factor 3 subunit b): involved in, IMP PMID:26205122
- Ssrp (Structure specific recognition protein): involved in, IMP PMID:26205122
- Cdk1 (Cyclin-dependent kinase 1): involved in, IMP PMID:26205122

Further genes annotated to more specific terms (167):
18w, Abi, aop, apt, baz, bbg, BicC, btl, bun, Burs, Cad99C, CalpB, capu, CASK, Cbl, Cdc42, Ced-12, CG1077, CG12517, CG12716, CG13299, CG13998, CG14187, CG15721, CG32642,
CG4066, cher, chif, cindr, Cip4, clos, Cortactin, Cp15, Cp16, Cp18, Cp19, Cp36, Cp38, Cp7Fa, Cp7Fb, Cp7Fc, cpb, Crk, csw, cup, Cyfip, dec, Dhc64C, Diap1, Dlg5,
dome, dop, dor, Dp, Dsor1, dup, EcR, Egfr, emc, ena, flr, fs(1)M3, fs(1)N, Fs(2)Ket, fs(2)ltoPP43, fz, GMF, grk, H15, hpo, if, Ilp8, jar, jing, kay,
kel, kibra, kug, kuz, LanB1, Lar, lig, Lis-1, Lkb1, loco, mbc, mfr, Mhc, mid, mim, mir-318, mir-989, Mrtf, Muc12Ea, Mur11Da, mys, Nost, nudE, orb, Pak3,
par-6, Parp1, ph-p, pnut, polybromo, psd, psidin, Ptpmeg2, Pvf1, Pvr, r2d2, Rab4, Rab5, Rab7, Rac1, Raf, Rala, RanBPM, Rap1, Ras85D, rhea, rhi, Rho1, RhoL, rin,
rk, rols, Sce, Scm, Sec15, Sec5, Sec8, Septin1, Septin2, Shc, shd, shg, sl, slbo, Socs36E, sosie, spi, spir, spoon, sqd, sqh, Src64B, stai, Stat92E, sty,
tai, tj, tor, tsr, twf, usp, Vang, Vav, veli, Vm26Aa, Vm26Ab, Vm26Ac, Vm32E, Vml, wts, yki, zip
